Organism: Homo sapiens
Source: Harmonizome dataset GO Cellular Component Annotations 2025
Set type: cellular component
Association: gene-cellular component associations from curated gene annotations
Measurement: association by literature curation

Genes (13):
SEPTIN1, SEPTIN10, SEPTIN11, SEPTIN12, SEPTIN14, SEPTIN2, SEPTIN3, SEPTIN4, SEPTIN5, SEPTIN6, SEPTIN7, SEPTIN8, SEPTIN9

Gene list: septin ring
A tight ring-shaped structure that forms in the division plane at the site of cytokinesis; composed of members of the conserved family of filament-forming proteins called septins as well as septin-associated proteins. This type of septin structure is observed at the bud neck of budding fungal cells, at the site of cell division in animal cells, at the junction between the mother cell and a pseudohyphal projection, and also within hyphae of filamentous fungi at sites where a septum will form. (Gene Ontology, GO_0005940)
Link: http://amigo.geneontology.org/amigo/term/GO:0005940
